Organism: Homo sapiens
Source: miEAA, miRWalk GO mature

microRNAs (3):
- hsa-miR-342-3p
- hsa-miR-335-5p
- hsa-miR-320a-3p

microRNA set: GO0071474 cellular hyperosmotic response
